# prenylcysteine catabolic process

Organism: Canis lupus familiaris
Source: Gene Ontology annotations
Aspect: biological process
Evidence codes: IEA electronic annotation

The chemical reactions and pathways resulting in the breakdown of prenylcysteine, 3-methyl-2-buten-1-yl-cysteine, a derivative of the amino acid cysteine formed by the covalent addition of a prenyl residue.

Genes annotated directly (2):
- PCYOX1 (prenylcysteine oxidase 1): involved in, IEA
- PCYOX1L (prenylcysteine oxidase 1 like): involved in, IEA

Identifier: GO:0030328
Synonyms: prenylcysteine breakdown; prenylcysteine catabolism; prenylcysteine degradation
Parent terms: is a modified amino acid catabolic process
